thymocyte migration (GO:0072679)
Homo sapiens, miEAA, GO Annotations indirect mature

microRNAs (53):
hsa-miR-106a-3p, hsa-miR-122-5p, hsa-miR-1245a, hsa-miR-127-5p, hsa-miR-1289, hsa-miR-129-5p, hsa-miR-1307-3p, hsa-miR-130a-3p, hsa-miR-130b-3p, hsa-miR-143-3p, hsa-miR-150-3p, hsa-miR-150-5p, hsa-miR-183-5p, hsa-miR-21-5p, hsa-miR-26b-5p, hsa-miR-301a-3p, hsa-miR-301b-3p, hsa-miR-3124-3p, hsa-miR-3135b, hsa-miR-3198, hsa-miR-335-5p, hsa-miR-3652, hsa-miR-3666, hsa-miR-3928-5p, hsa-miR-4294,
hsa-miR-4295, hsa-miR-4309, hsa-miR-4315, hsa-miR-4430, hsa-miR-4534, hsa-miR-4539, hsa-miR-454-3p, hsa-miR-4635, hsa-miR-4638-5p, hsa-miR-4708-5p, hsa-miR-4749-3p, hsa-miR-4770, hsa-miR-4790-5p, hsa-miR-500b-3p, hsa-miR-504-3p, hsa-miR-518a-3p, hsa-miR-5197-5p, hsa-miR-5579-3p, hsa-miR-564, hsa-miR-6088, hsa-miR-640, hsa-miR-6514-5p, hsa-miR-6806-3p, hsa-miR-6879-3p, hsa-miR-7843-3p,
hsa-miR-8055, hsa-miR-8079, hsa-miR-8082
